Gene set: ZFP281-18358816-MESC-mouse
Species: Mus musculus (genes given as human orthologs)
Database: Harmonizome dataset ChEA Transcription Factor Binding Site Profiles
Study: PMID:18358816
Set type: transcription factor binding site profile
Association: gene-transcription factor binding site profile associations from low-throughput or high-throughput transcription factor functional studies
Measurement: association by data aggregation

Genes (544):
CBX1, PTRH2, CCHCR1, BMF, ALKBH5, GTF2I, IRX3, TFAP2A, ARV1, SEPTIN3, PTH2R, ITGA5, ST13, P3H4, BRD2, RUNX1, DCAF8, ZFP3, DAG1, SSBP3, HNRNPK, CCR6, YPEL3, SPRN, UCHL5,
MTCH1, STAT1, SKIDA1, CDKL3, ITGAV, RARG, CHTF8, CHRD, MLLT1, PPM1J, SCAMP5, ADAMTS1, CCNE1, HMGN5, TAF10, PPP1R16A, SULF2, STYXL2, PRKCE, PPP1R15A, ABHD8, ABR, HCFC1R1, UBQLN1, HYAL2,
SLC37A2, ZCWPW1, NFIA, ZNF48, POU5F1, CDK5RAP1, RFX4, ABHD14A, SLC25A12, HDAC2, CCDC71, KLF16, TRAPPC13, TRIM8, PLA2G10, UBE2L3, ZKSCAN5, ZNF24, SET, TAFA3, YARS1, DST, SPRY2, KDM2B, NR3C1,
IGF2BP1, RPRD1B, SEMA6A, LAMTOR1, ENAH, VIPAS39, JADE2, C2orf76, GRHL3, SSPOP, DDX50, NXPH3, ZBTB7B, CAMK2N1, PFDN1, NDOR1, EPHB4, TRIM28, SNX30, BEST1, H4C12, STAT3, CCND2, MOGAT2, BRMS1,
BCLAF1, SUSD4, TMEM253, HOXB13, TPRN, TRIM23, AHDC1, MEIS1, PPP1R15B, CLDN6, NFYC, DNAJA1, PPP3CC, GEMIN4, KCNK13, MIEF2, ADH5, CAPNS1, HNRNPA2B1, RHOF, YAP1, KLF9, KDM3A, CST3, CYP4X1,
HNRNPLL, FUT9, LHX1, PARP9, USP22, TRIB3, ATP5PF, DTL, TGIF1, WDR6, MBD2, WNT9A, MSX1, GBX2, KCNC2, RUMY1, FLII, G2E3, GABPA, TNFRSF12A, ALAD, LRCH4, PANK4, C1QL3, HOPX,
HNRNPH1, MSRB2, TBKBP1, AIRE, RND2, FOXD3, MEST, FAF2, INTS7, PTPRU, FBXO16, CACNA1E, FZD5, SERTAD3, PCDHGC5, RNF5, S100PBP, CASTOR3P, IFFO2, DYRK3, RBMX, XPNPEP3, ARNT, VMP1, CNMD,
KDM5B, TMEM54, FZD8, IGSF9, RASSF7, SKIL, PTMA, ZSCAN10, TMEM9, FAM13C, RNH1, UBA2, RALGPS2, PLAAT5, UPP1, BCL11B, GRIPAP1, PLK3, AFF4, GPA33, GID8, THNSL2, GAPDH, ULK1, LRRC2,
TBX3, ADH7, SLC6A7, HSPA4, CHN1, MNX1, SETD5, HOXC12, SRRM4, MECR, CD38, ORAI3, CBX3, SDC4, TBX6, MYH10, DPYD, FOXF1, RMI1, EMB, DNAJB12, MYBL2, SFRP1, FOXH1, UNG,
WSB2, CMKLR2, ARPC2, IRGQ, HYAL1, ZNF616, DCAF10, ALKBH2, CDKN2A, HSPA12B, SLC25A36, DEF8, SLC39A4, TMEM203, CDC42EP4, SLC17A7, HES5, EWSR1, NKX2-3, MCTS1, HDLBP, ZFPM2, IGSF3, APOA1, UBE2G1,
BLVRA, IGSF8, HIC2, KIFC3, NR2F2, CBX7, FMN1, CFL1, DHX9, ATG10, MRPL10, BIVM, PCDH1, ZNF513, TCL1A, SRSF1, AIMP1, MPZL1, ZFAT, OLIG2, SH3BP4, BAG6, ARL4C, TNRC18, BMERB1,
NCK2, NRARP, UCHL1, FOLR1, PRKG1, PDGFA, RARA, BCCIP, CREB3, GADD45G, INAVA, DENND1B, MMP9, NANOG, CPSF4L, CHD9, PRMT1, EEF1A2, CACNA1H, GLUL, FZD2, SOX12, UBB, LTAP1, AKAP19,
CYB5R1, ABCG2, TFRC, OTX2, EVX1, SOCS2, TLE3, HRK, LIG3, ITGA3, CBX8, ITM2C, SCRT1, BNC1, THEMIS, GPX1, CRIPTO, SLC10A7, TFE3, SLC38A4, WNT5A, SLC5A5, RAB35, CACNA1G, LEFTY2,
DZIP1L, SLC25A3, SLC3A2, FOXB1, PSMB3, CACNB3, POGLUT2, IGDCC4, SERBP1, BDNF, RHBDL3, ZMYND8, ZFP36, ANP32A, PFKM, BAK1, DBI, FKBP10, KLHDC8B, SNRPN, NUP50, BNIP1, ZNF394, SMAD7, TBL1XR1,
DDX5, RHOC, TCF19, STC2, MRPL34, PNPLA6, NTF3, CABP7, LEF1, APOM, CCND1, NDUFAF5, NRBF2, PEAK1, FZD3, ASXL1, FSCN1, ZNF608, LMNTD2, CSDE1, RHOB, GSK3B, ZNF503, TBL1X, CSRNP1,
LAMB1, UBE2I, CBX6, AHSA1, PCBP4, LBR, TRIM25, CGAS, PLEKHA4, MMP11, ESS2, ADAM15, RSL1D1, ADISSP, TSPAN4, GAP43, SPMIP8, PAX5, ZNF205, WDR75, DNMT3A, CLDN4, LMBRD2, CEMIP2, CDH7,
AJUBA, DIDO1, SH3BP1, ZIC2, TUBB, PCDHGC4, SLC20A1, HUNK, C9orf43, C22orf15, LIN28A, ZNF467, WFIKKN2, BCAT2, ISL1, UBL4A, RPTOR, HOXB4, ECEL1, C11orf65, TCEA3, MDM4, SRC, RPL18A, DTX3L,
MTO1, AMOTL2, USP9X, PRMT8, PTPN12, C20orf96, H2BC15, SLC25A10, ZFP36L1, SOX2, SHOC2, PTCH1, LRRC46, COPS3, ZC3HAV1, LDHB, GPRC5C, DLL1, ZMYND19, LRIG3, KCNK9, CDK6, SLC2A4, CITED2, FBXO15,
RUNDC3A, ZNF704, SOCS3, SOAT2, RTL6, CEP95, RHBDD3, MEF2D, SNURF, FAM53C, VAT1, PHYH, CCDC126, CAVIN3, S1PR2, UBE2B, SLC25A4, THOC6, CCDC9B, RAD23B, RNF38, NIPSNAP1, MOG, MAPK11, TAMALIN,
MICAL1, DAP3, RIC8B, LGALS12, CDK5R2, INPPL1, MAP3K1, HMGA1, RO60, VGF, LHX9, UBAP2L, MANEAL, NF1, KAT6B, TMEM26, NANOS3, TMEM147, RRP1B, B3GNT1, LRRN2, FOXL2, DNMT3L, TMEM40, TPP1,
PTK7, TAGLN2, APOC1, SHCBP1L, HMG20A, SLC7A9, MAP7D1, CELSR1, HOXB1, CYYR1, SIX2, MYCN, KCNQ2, HDGF, MT3, TARBP2, PKM, SRRM2, RTN3, MLLT10, SLCO4C1, HMGA2, SKP2, TRIM32, CTSD,
MEPCE, HTR1B, MORF4L1, ATG14, TRAPPC3, IRF1, MATR3, ZIC5, LRP5, HNRNPL, AGPAT1, TBCK, ECT2, LDB1, SPRED2, MUS81, MAP3K12, MLLT6, USP44
